Organism: Sus scrofa
Source: Gene Ontology annotations
Aspect: biological process
Evidence codes: IBA biological aspect of ancestor; IEA electronic annotation

Genes annotated directly (5):
- TMEM43 (transmembrane protein 43): involved in, IBA
- TOR1B (torsin family 1 member B): involved in, IBA
- NEMP1: involved in, IEA
- EMD (emerin): involved in, IEA
- TOR1AIP1 (torsin 1A interacting protein 1): involved in, IBA

Further genes annotated to more specific terms (18):
- BANF1 (barrier to autointegration nuclear assembly factor 1)
- REEP3 (receptor accessory protein 3)
- LEMD2 (LEM domain nuclear envelope protein 2)
- CHMP4B (charged multivesicular body protein 4B)
- TARDBP (TAR DNA binding protein)
- REEP4 (receptor accessory protein 4)
- AKAP8L (A-kinase anchoring protein 8 like)
- DCTN1 (dynactin subunit 1)
- ANKLE2 (ankyrin repeat and LEM domain containing 2)
- CHMP5 (charged multivesicular body protein 5)
- CHMP1A (charged multivesicular body protein 1A)
- CDK1 (cyclin dependent kinase 1)
- CHMP2B (charged multivesicular body protein 2B)
- SPAST (spastin)
- CHMP4A (charged multivesicular body protein 4A)
- CHMP2A (charged multivesicular body protein 2A)
- CHMP6 (charged multivesicular body protein 6)
- PADI4 (peptidyl arginine deiminase 4)

GO term: nuclear membrane organization
A process that is carried out at the cellular level which results in the assembly, arrangement of constituent parts, or disassembly of the nuclear inner or outer membrane.
Identifier: GO:0071763
Synonyms: nuclear membrane organisation
Parent terms: is a membrane organization; part of nuclear envelope organization
Child terms with annotated genes: nuclear membrane reassembly (13); nuclear membrane disassembly (4); nuclear inner membrane organization (1); mitotic nuclear membrane organization (4)
